# Cholesteatoma

Organism: Homo sapiens
Source: miEAA, MNDR precursor

microRNAs (552):
hsa-let-7a-1, hsa-let-7a-2, hsa-let-7a-3, hsa-let-7b, hsa-let-7c, hsa-let-7d, hsa-let-7e, hsa-let-7f-1, hsa-let-7f-2, hsa-let-7g, hsa-let-7i, hsa-mir-1-1, hsa-mir-1-2, hsa-mir-100, hsa-mir-101-1, hsa-mir-101-2, hsa-mir-103a-1, hsa-mir-103a-2, hsa-mir-103b-1, hsa-mir-103b-2, hsa-mir-105-1, hsa-mir-105-2, hsa-mir-106a, hsa-mir-106b, hsa-mir-107,
hsa-mir-10a, hsa-mir-10b, hsa-mir-1179, hsa-mir-1180, hsa-mir-1181, hsa-mir-1183, hsa-mir-1184-1, hsa-mir-1202, hsa-mir-1207, hsa-mir-122, hsa-mir-1224, hsa-mir-1227, hsa-mir-1228, hsa-mir-1229, hsa-mir-1231, hsa-mir-1233-1, hsa-mir-1233-2, hsa-mir-1234, hsa-mir-1236, hsa-mir-124-1, hsa-mir-124-2, hsa-mir-124-3, hsa-mir-1245a, hsa-mir-1245b, hsa-mir-1246,
hsa-mir-1247, hsa-mir-1249, hsa-mir-1256, hsa-mir-1258, hsa-mir-125a, hsa-mir-125b-1, hsa-mir-125b-2, hsa-mir-126, hsa-mir-1260a, hsa-mir-1266, hsa-mir-127, hsa-mir-1271, hsa-mir-1273c, hsa-mir-1275, hsa-mir-128-1, hsa-mir-128-2, hsa-mir-1285-1, hsa-mir-1285-2, hsa-mir-1286, hsa-mir-1287, hsa-mir-129-1, hsa-mir-129-2, hsa-mir-1290, hsa-mir-1293, hsa-mir-1296,
hsa-mir-1297, hsa-mir-1299, hsa-mir-1301, hsa-mir-1302-1, hsa-mir-1302-2, hsa-mir-1302-3, hsa-mir-1302-4, hsa-mir-1302-5, hsa-mir-1302-6, hsa-mir-1302-7, hsa-mir-1302-8, hsa-mir-1303, hsa-mir-1305, hsa-mir-130a, hsa-mir-130b, hsa-mir-132, hsa-mir-1322, hsa-mir-1323, hsa-mir-133a-1, hsa-mir-133a-2, hsa-mir-133b, hsa-mir-134, hsa-mir-135a-1, hsa-mir-135a-2, hsa-mir-135b,
hsa-mir-136, hsa-mir-137, hsa-mir-138-1, hsa-mir-138-2, hsa-mir-139, hsa-mir-140, hsa-mir-141, hsa-mir-142, hsa-mir-143, hsa-mir-144, hsa-mir-145, hsa-mir-1469, hsa-mir-146a, hsa-mir-146b, hsa-mir-1471, hsa-mir-147a, hsa-mir-147b, hsa-mir-148a, hsa-mir-148b, hsa-mir-149, hsa-mir-150, hsa-mir-151a, hsa-mir-151b, hsa-mir-152, hsa-mir-153-1,
hsa-mir-153-2, hsa-mir-154, hsa-mir-155, hsa-mir-15a, hsa-mir-15b, hsa-mir-16-1, hsa-mir-16-2, hsa-mir-17, hsa-mir-181a-1, hsa-mir-181a-2, hsa-mir-181b-1, hsa-mir-181b-2, hsa-mir-181c, hsa-mir-181d, hsa-mir-182, hsa-mir-1827, hsa-mir-183, hsa-mir-184, hsa-mir-185, hsa-mir-186, hsa-mir-187, hsa-mir-188, hsa-mir-18a, hsa-mir-18b, hsa-mir-1909,
hsa-mir-190a, hsa-mir-190b, hsa-mir-191, hsa-mir-1915, hsa-mir-192, hsa-mir-193a, hsa-mir-193b, hsa-mir-194-1, hsa-mir-194-2, hsa-mir-195, hsa-mir-196a-1, hsa-mir-196a-2, hsa-mir-196b, hsa-mir-197, hsa-mir-1972-1, hsa-mir-198, hsa-mir-199a-1, hsa-mir-199a-2, hsa-mir-199b, hsa-mir-19a, hsa-mir-19b-1, hsa-mir-19b-2, hsa-mir-200a, hsa-mir-200b, hsa-mir-200c,
hsa-mir-202, hsa-mir-203a, hsa-mir-204, hsa-mir-205, hsa-mir-206, hsa-mir-208a, hsa-mir-208b, hsa-mir-20a, hsa-mir-20b, hsa-mir-21, hsa-mir-210, hsa-mir-211, hsa-mir-2110, hsa-mir-212, hsa-mir-214, hsa-mir-215, hsa-mir-216a, hsa-mir-216b, hsa-mir-217, hsa-mir-218-1, hsa-mir-218-2, hsa-mir-22, hsa-mir-221, hsa-mir-222, hsa-mir-223,
hsa-mir-224, hsa-mir-2355, hsa-mir-23a, hsa-mir-23b, hsa-mir-24-1, hsa-mir-24-2, hsa-mir-25, hsa-mir-26a-1, hsa-mir-26a-2, hsa-mir-26b, hsa-mir-27a, hsa-mir-27b, hsa-mir-28, hsa-mir-2861, hsa-mir-296, hsa-mir-297, hsa-mir-298, hsa-mir-299, hsa-mir-29a, hsa-mir-29b-1, hsa-mir-29b-2, hsa-mir-29c, hsa-mir-300, hsa-mir-301a, hsa-mir-301b,
hsa-mir-302a, hsa-mir-302b, hsa-mir-302c, hsa-mir-302d, hsa-mir-302e, hsa-mir-302f, hsa-mir-30a, hsa-mir-30b, hsa-mir-30c-1, hsa-mir-30c-2, hsa-mir-30d, hsa-mir-30e, hsa-mir-31, hsa-mir-3130-1, hsa-mir-3130-2, hsa-mir-3148, hsa-mir-3151, hsa-mir-3163, hsa-mir-3179-1, hsa-mir-3179-2, hsa-mir-3179-3, hsa-mir-3186, hsa-mir-3196, hsa-mir-32, hsa-mir-320a,
hsa-mir-320b-1, hsa-mir-320b-2, hsa-mir-320c-1, hsa-mir-320c-2, hsa-mir-320d-1, hsa-mir-320d-2, hsa-mir-320e, hsa-mir-323a, hsa-mir-323b, hsa-mir-324, hsa-mir-325, hsa-mir-326, hsa-mir-328, hsa-mir-329-1, hsa-mir-329-2, hsa-mir-330, hsa-mir-331, hsa-mir-335, hsa-mir-337, hsa-mir-338, hsa-mir-339, hsa-mir-33a, hsa-mir-33b, hsa-mir-340, hsa-mir-342,
hsa-mir-345, hsa-mir-346, hsa-mir-34a, hsa-mir-34b, hsa-mir-34c, hsa-mir-361, hsa-mir-362, hsa-mir-363, hsa-mir-365a, hsa-mir-365b, hsa-mir-367, hsa-mir-369, hsa-mir-370, hsa-mir-371a, hsa-mir-372, hsa-mir-373, hsa-mir-374a, hsa-mir-374b, hsa-mir-375, hsa-mir-376a-1, hsa-mir-376a-2, hsa-mir-376b, hsa-mir-376c, hsa-mir-377, hsa-mir-378a,
hsa-mir-378b, hsa-mir-378c, hsa-mir-378d-1, hsa-mir-378d-2, hsa-mir-378e, hsa-mir-378f, hsa-mir-378g, hsa-mir-378h, hsa-mir-378i, hsa-mir-379, hsa-mir-381, hsa-mir-382, hsa-mir-383, hsa-mir-384, hsa-mir-3940, hsa-mir-409, hsa-mir-410, hsa-mir-411, hsa-mir-421, hsa-mir-422a, hsa-mir-423, hsa-mir-424, hsa-mir-425, hsa-mir-4257, hsa-mir-429,
hsa-mir-4306, hsa-mir-431, hsa-mir-432, hsa-mir-433, hsa-mir-448, hsa-mir-449a, hsa-mir-449b, hsa-mir-449c, hsa-mir-450a-1, hsa-mir-450a-2, hsa-mir-450b, hsa-mir-451a, hsa-mir-451b, hsa-mir-452, hsa-mir-454, hsa-mir-455, hsa-mir-483, hsa-mir-484, hsa-mir-485, hsa-mir-486-1, hsa-mir-487a, hsa-mir-487b, hsa-mir-488, hsa-mir-489, hsa-mir-490,
hsa-mir-491, hsa-mir-492, hsa-mir-493, hsa-mir-494, hsa-mir-495, hsa-mir-497, hsa-mir-498, hsa-mir-499a, hsa-mir-499b, hsa-mir-500a, hsa-mir-500b, hsa-mir-501, hsa-mir-502, hsa-mir-503, hsa-mir-504, hsa-mir-505, hsa-mir-506, hsa-mir-507, hsa-mir-508, hsa-mir-509-1, hsa-mir-509-2, hsa-mir-509-3, hsa-mir-510, hsa-mir-511, hsa-mir-512-1,
hsa-mir-512-2, hsa-mir-513a-1, hsa-mir-513a-2, hsa-mir-513b, hsa-mir-513c, hsa-mir-514a-1, hsa-mir-514a-2, hsa-mir-514a-3, hsa-mir-515-1, hsa-mir-515-2, hsa-mir-516a-1, hsa-mir-516a-2, hsa-mir-516b-1, hsa-mir-516b-2, hsa-mir-517a, hsa-mir-517c, hsa-mir-518a-1, hsa-mir-518a-2, hsa-mir-518b, hsa-mir-518c, hsa-mir-518e, hsa-mir-518f, hsa-mir-519a-1, hsa-mir-519a-2, hsa-mir-519b,
hsa-mir-519c, hsa-mir-519d, hsa-mir-519e, hsa-mir-520a, hsa-mir-520b, hsa-mir-520c, hsa-mir-520d, hsa-mir-520e, hsa-mir-520f, hsa-mir-520g, hsa-mir-520h, hsa-mir-521-1, hsa-mir-521-2, hsa-mir-522, hsa-mir-523, hsa-mir-524, hsa-mir-525, hsa-mir-526a-1, hsa-mir-526a-2, hsa-mir-526b, hsa-mir-527, hsa-mir-532, hsa-mir-539, hsa-mir-542, hsa-mir-544a,
hsa-mir-544b, hsa-mir-545, hsa-mir-548a-1, hsa-mir-548a-2, hsa-mir-548a-3, hsa-mir-548b, hsa-mir-548c, hsa-mir-548d-1, hsa-mir-548d-2, hsa-mir-550a-1, hsa-mir-550a-2, hsa-mir-550a-3, hsa-mir-550b-1, hsa-mir-550b-2, hsa-mir-551a, hsa-mir-552, hsa-mir-557, hsa-mir-561, hsa-mir-564, hsa-mir-567, hsa-mir-569, hsa-mir-570, hsa-mir-571, hsa-mir-572, hsa-mir-574,
hsa-mir-575, hsa-mir-577, hsa-mir-582, hsa-mir-583, hsa-mir-584, hsa-mir-589, hsa-mir-590, hsa-mir-591, hsa-mir-592, hsa-mir-593, hsa-mir-595, hsa-mir-596, hsa-mir-598, hsa-mir-599, hsa-mir-600, hsa-mir-601, hsa-mir-602, hsa-mir-603, hsa-mir-605, hsa-mir-608, hsa-mir-610, hsa-mir-611, hsa-mir-612, hsa-mir-614, hsa-mir-615,
hsa-mir-616, hsa-mir-617, hsa-mir-619, hsa-mir-621, hsa-mir-622, hsa-mir-624, hsa-mir-625, hsa-mir-627, hsa-mir-628, hsa-mir-629, hsa-mir-630, hsa-mir-632, hsa-mir-633, hsa-mir-635, hsa-mir-636, hsa-mir-637, hsa-mir-638, hsa-mir-640, hsa-mir-641, hsa-mir-642a, hsa-mir-642b, hsa-mir-646, hsa-mir-647, hsa-mir-648, hsa-mir-650,
hsa-mir-652, hsa-mir-654, hsa-mir-655, hsa-mir-657, hsa-mir-658, hsa-mir-659, hsa-mir-660, hsa-mir-661, hsa-mir-662, hsa-mir-663a, hsa-mir-663b, hsa-mir-664a, hsa-mir-668, hsa-mir-671, hsa-mir-675, hsa-mir-7-1, hsa-mir-7-2, hsa-mir-7-3, hsa-mir-708, hsa-mir-711, hsa-mir-718, hsa-mir-744, hsa-mir-758, hsa-mir-760, hsa-mir-765,
hsa-mir-766, hsa-mir-767, hsa-mir-769, hsa-mir-873, hsa-mir-874, hsa-mir-885, hsa-mir-9-1, hsa-mir-9-2, hsa-mir-9-3, hsa-mir-922, hsa-mir-92a-1, hsa-mir-92a-2, hsa-mir-92b, hsa-mir-93, hsa-mir-933, hsa-mir-935, hsa-mir-938, hsa-mir-941-1, hsa-mir-941-3, hsa-mir-941-4, hsa-mir-942, hsa-mir-944, hsa-mir-95, hsa-mir-96, hsa-mir-98,
hsa-mir-99a, hsa-mir-99b
